Organism: Mus musculus
Source: miEAA, GO Annotations indirect mature

microRNAs (51):
- mmu-miR-34a-5p
- mmu-miR-339-5p
- mmu-miR-665-3p
- mmu-miR-217-5p
- mmu-miR-298-5p
- mmu-miR-1195
- mmu-miR-22-3p
- mmu-miR-2136
- mmu-miR-686
- mmu-miR-200a-3p
- mmu-miR-26a-5p
- mmu-miR-466l-5p
- mmu-miR-466k
- mmu-miR-129-5p
- mmu-miR-704
- mmu-miR-10a-5p
- mmu-miR-10b-5p
- mmu-miR-7b-5p
- mmu-miR-378a-3p
- mmu-miR-466i-5p
- mmu-miR-743a-3p
- mmu-miR-3082-5p
- mmu-miR-425-5p
- mmu-miR-328-3p
- mmu-miR-146b-5p
- mmu-miR-195a-5p
- mmu-miR-1199-5p
- mmu-miR-199a-5p
- mmu-miR-1938
- mmu-miR-3065-5p
- mmu-miR-138-5p
- mmu-miR-466q
- mmu-miR-29b-3p
- mmu-miR-204-5p
- mmu-miR-1955-5p
- mmu-miR-3062-5p
- mmu-miR-124-3p
- mmu-miR-466d-5p
- mmu-miR-706
- mmu-miR-362-3p
- mmu-let-7b-5p
- mmu-miR-329-3p
- mmu-miR-804
- mmu-miR-876-5p
- mmu-miR-3089-5p
- mmu-miR-546
- mmu-miR-709
- mmu-miR-743b-3p
- mmu-miR-1946a
- mmu-miR-9-5p
- mmu-miR-19b-3p

microRNA set: single strand break repair (GO:0000012)
